microRNA set: glial cell apoptotic process
Species: Homo sapiens
Database: miEAA, miRPathDB GO Biological process mature

microRNAs (4):
hsa-miR-155-5p hsa-miR-34a-5p hsa-miR-3690 hsa-miR-4531
